# BW 284c51

Organism: Homo sapiens
Source: Probes & Drugs

Targets (4):
- CHRM1 (cholinergic receptor muscarinic 1): biochemical pActivity 5.03
- CYP1A2 (cytochrome P450 family 1 subfamily A member 2): biochemical pActivity 4.5
- CYP2D6 (cytochrome P450 family 2 subfamily D member 6 (gene/pseudogene)): biochemical pActivity 4.5
- HSD17B10 (hydroxysteroid 17-beta dehydrogenase 10): biochemical pActivity 4.4
